SLC25A12
Homo sapiens, Harmonizome dataset Pathway Commons Protein-Protein Interactions

solute carrier family 25 (aspartate/glutamate carrier), member 12. This gene encodes a calcium-binding mitochondrial carrier protein. The encoded protein localizes to the mitochondria and is involved in the exchange of aspartate for glutamate across the inner mitochondrial membrane. Polymorphisms in this gene may be associated with autism, and mutations in this gene may also be a cause of global cerebral hypomyelination. Alternatively spliced transcript variants have been observed for this gene. [provided by RefSeq, Apr 2012] (NCBI Entrez Gene Database, 8604)

Link: http://www.ncbi.nlm.nih.gov/gene/8604
Set type: interacting protein
Association: protein-protein associations from low-throughput or high-throughput protein-protein interaction data
Measurement: association by data aggregation

Genes (1144):
AARS1 AARS2 AASS ABCB7 ABCD1 ABHD12 ACAD9 ACADVL ACLY ACOT8 ACOT9 ACTB ACTG1 ACTG2 ACTL6A ACTN1 ACTN2 ACTN3 ACTN4 ADK ADRM1 AFG3L2 AGK AGPAT5 AHCY
AHNAK AHSG AIFM1 AIMP1 AKAP8 AKAP8L ALAD ALDH18A1 ALDH1B1 ALDH1L2 ALDH2 ALDOA ALDOC ALG1 ALYREF ANXA1 ANXA3 ANXA5 AP1B1 AP1G1 AP2B1 AP2M1 AP3B1 APEH APMAP
ARCN1 ARF1 ARF4 ARHGAP4 ARHGEF2 ARHGEF7 ARL1 ARL8A ASPH ASS1 ATAD1 ATAD3A ATAD3B ATAD3C ATF2 ATG2A ATG2B ATG7 ATL3 ATP1A1 ATP1A2 ATP1A3 ATP1A4 ATP1B3 ATP2A1
ATP2A2 ATP2A3 ATP2B1 ATP2B2 ATP2B3 ATP2B4 ATP4A ATP5F1A ATP5F1B ATP5F1C ATP5F1D ATP5MF ATP5MG ATP5MK ATP5PB ATP5PD ATP5PF ATP5PO ATP6V1A ATP6V1B2 ATP6V1H ATXN10 ATXN2L AUP1 AURKA
AURKB BABAM2 BAG2 BAG5 BAG6 BASP1 BAX BCAP31 BCR BSG BUB3 BZW1 BZW2 C1orf116 C1QBP C3 CA4 CAD CALM1 CALR CALU CAMK2D CAND1 CANX CAP1
CAPN2 CAPZA1 CARD9 CARS1 CAT CCDC124 CCDC47 CCDC85C CCN1 CCT2 CCT3 CCT4 CCT5 CCT6A CCT7 CCT8 CD44 CD59 CDC37 CDC42EP1 CDIPT CDK1 CDK11A CEPT1 CFL1
CHCHD1 CHCHD3 CHCHD6 CHD4 CHD8 CHI3L1 CHP1 CHTF18 CKAP4 CLGN CLIC1 CLN6 CLPB CLPP CLPX CLTA CLTC CMC1 CNOT10 CNOT11 CNOT3 CNP CNTN1 COA1 COA3
COLGALT1 COPA COPB1 COPB2 COPE COPG1 COPG2 COQ8A CORO7 COX11 COX14 COX15 COX16 COX17 COX4I1 COX5A COX5B COX6A1 COX6B1 COX6C COXFA4 CPSF6 CPT1A CPT2 CS
CSDE1 CSE1L CSNK1D CSTF3 CTNNB1 CTNND1 CTPS1 CTPS2 CTTN CUL4A CUL4B CYB5B CYB5R3 CYC1 CYCS CYFIP1 CYFIP2 CYRIA CYRIB DAD1 DAP3 DARS1 DBT DCAF7 DCTN2
DDB1 DDOST DDX1 DDX20 DDX28 DDX39B DDX3X DDX52 DDX6 DES DHCR24 DHCR7 DHRS7 DHRS7B DHX15 DHX30 DHX8 DHX9 DIMT1 DIRAS2 DLD DLST DNAJA1 DNAJA2 DNAJA3
DNAJA4 DNAJB1 DNAJB11 DNAJB6 DNAJC11 DNAJC7 DNAJC9 DNM1 DNM1L DNM2 DNM3 DOCK8 DOCK9 DPM1 DPYSL2 DYNC1H1 DYNC1I2 DYNC1LI2 DYRK1A ECH1 ECI1 ECPAS ECSIT EEF1B2 EEF1D
EEF1G EEF2 EFTUD2 EIF2S1 EIF3B EIF3D EIF3E EIF3F EIF3H EIF3I EIF4A1 EIF4A2 EIF4ENIF1 EIF4G1 EIF4G3 EIF5A ELMO2 ELOB ELOC ELP1 EMD ENO1 EP400 EPB41L3 EPB41L5
EPHX1 EPRS1 ERAL1 ERBIN ERCC3 ERGIC3 ERLIN1 ERLIN2 ERO1A ERP29 ERP44 ESYT1 ESYT2 ETFA EXOC5 FAF2 FAM162A FAM186B FANCD2 FANCI FAR1 FARS2 FASN FASTKD1 FASTKD2
FBL FBN2 FBXO6 FBXW7 FBXW8 FDFT1 FH FKBP8 FLAD1 FOXK1 FOXK2 FSCN1 FUBP1 GADD45GIP1 GALK1 GANAB GAPDH GARS1 GART GATAD2A GCDH GCN1 GFAP GFPT1 GFPT2
GID8 GIGYF1 GLDC GLS GLUD1 GLUD2 GMPS GNA12 GNA13 GNAI2 GNAI3 GNAL GNAO1 GNAS GNAT3 GNAZ GNB1 GNB2 GNB3 GPM6A GRK2 GRK3 GRPEL1 GRSF1 GSTP1
GTF2I GTF3C1 GTF3C2 GTF3C3 GTF3C4 GTF3C5 GTF3C6 GTPBP10 GYG1 H2BC13 HACD3 HACL2 HADHA HADHB HARS1 HARS2 HASPIN HAT1 HAX1 HBA2 HDAC1 HDAC2 HDHD5 HEATR1 HEATR3
HELLS HIGD1A HK1 HM13 HNRNPA0 HNRNPD HNRNPDL HNRNPF HNRNPH1 HNRNPK HNRNPM HNRNPR HSD17B10 HSD17B12 HSP90AA1 HSP90AA2P HSP90AA4P HSP90AB1 HSP90AB2P HSP90AB4P HSP90B1 HSPA1B HSPA4 HSPA4L HSPA6
HSPA9 HSPB1 HSPBP1 HSPD1 HSPE1 HSPH1 HTT HUWE1 HYOU1 IARS1 IDH1 IDH2 IDH3A IDH3B IDH3G IFIH1 IGF2BP1 IGF2BP2 IKBIP IKBKB IKBKG ILKAP IMMT IMPDH2 IPO13
IPO4 IPO5 IPO7 IPO8 IPO9 IQGAP2 IQGAP3 IRAK1 IRS1 IRS4 ISCA1 ITGA2 ITGB1 ITGB2 ITGB4 JUND KARS1 KCTD12 KDELR2 KHSRP KIF5A KIF5B KIF5C KLC1 KPNA2
KPNA4 KPNB1 KRT18 KRT31 KRT33B KRT35 KRT36 KRT7 KRT8 KRT85 KRTCAP2 KTN1 LAGE3 LAMP1 LANCL1 LARS1 LCP1 LDHA LDHB LEMD3 LETM1 LMAN1 LMAN2 LMNA LONP1
LPCAT1 LPCAT2 LRCH1 LRPPRC LRRC8C LYPLAL1 LZTR1 M6PR MAD2L1 MAGED1 MAGED2 MAIP1 MALSU1 MAPK1 MAPKAP1 MARCKS MARS1 MAT2A MAVS MAX MBD3 MCAT MCCC2 MCM2 MCM4
MCM6 MCM7 MCU MDH2 ME2 METTL17 MGME1 MICOS13 MLF2 MLLT11 MMAB MMS19 MMUT MOGS MOV10 MRM1 MRM3 MRPL1 MRPL10 MRPL11 MRPL12 MRPL13 MRPL14 MRPL15 MRPL16
MRPL17 MRPL18 MRPL19 MRPL2 MRPL20 MRPL21 MRPL22 MRPL24 MRPL27 MRPL28 MRPL3 MRPL32 MRPL37 MRPL39 MRPL4 MRPL40 MRPL41 MRPL43 MRPL44 MRPL46 MRPL47 MRPL48 MRPL49 MRPL50 MRPL51
MRPL54 MRPL55 MRPL58 MRPL9 MRPS10 MRPS11 MRPS14 MRPS15 MRPS16 MRPS17 MRPS18A MRPS18B MRPS2 MRPS21 MRPS22 MRPS23 MRPS24 MRPS25 MRPS26 MRPS27 MRPS28 MRPS30 MRPS31 MRPS34 MRPS35
MRPS5 MRPS6 MRPS7 MRPS9 MRRF MSH2 MSH3 MSH6 MTA1 MTA2 MTG1 MTHFD2 MTIF2 MTPAP MTRES1 MYBBP1A MYC MYDGF MYH9 MYL6 MYO1E MYO1F MYO5C MYO9A MYO9B
NACA NAP1L1 NCAPG NCKAP1L NCSTN NDUFA13 NDUFA5 NDUFA8 NDUFA9 NDUFAF1 NDUFAF3 NDUFAF4 NDUFB10 NDUFB9 NDUFC2 NDUFS1 NDUFS2 NDUFS3 NDUFS5 NDUFS7 NDUFS8 NDUFV1 NEDD8 NEGR1 NEK9
NGRN NHERF2 NIBAN1 NIPSNAP1 NME2P1 NME4 NOA1 NOMO1 NOMO3 NONO NOP56 NPTN NRDC NSF NSUN4 NTM NUCLEOLIN NUP133 NUP153 NUP205 NUP93 OAT OCIAD2 OGDH OGDHL
OLA1 OMA1 OPA1 OPCML OPLAH OSBPL8 OSGEP OTULINL OXA1L P4HA1 P4HB PABPC1 PABPC3 PABPC4 PAICS PARP1 PARS2 PCBP1 PCBP2 PCCB PCNA PCYOX1 PDCD6IP PDHA1 PDHB
PDIA3 PDIA4 PDIA6 PDK3 PELO PFKL PFKP PFN1 PGAM1 PGAM5 PGK1 PGRMC1 PGRMC2 PHB1 PHB2 PHGDH PHLDA3 PI4KA PJA1 PKM PLAA PLIN3 PLK1 PLOD1 PLOD3
PLP1 PLS1 PLS3 PMPCA PMPCB PNKD PNKP PNPT1 POLD1 POLDIP2 POLE POLR2A POLR2B POLR2H POLRMT PPA2 PPIA PPIB PPIF PPP1CA PPP1CB PPP1CC PPP2CA PPP2CB PPP2R1A
PPP2R1B PPP2R2A PPP2R5C PPP2R5E PPP6C PPP6R3 PPT1 PRDX3 PRDX4 PRDX5 PRKACA PRKACB PRKAG1 PRKCD PRKDC PRMT1 PRMT5 PRNP PRORP PRPF6 PRPF8 PRR4 PSMA1 PSMA2 PSMA3
PSMA4 PSMA5 PSMA7 PSMB1 PSMB3 PSMB4 PSMB5 PSMC1 PSMC2 PSMC3 PSMC4 PSMC5 PSMC6 PSMD1 PSMD11 PSMD12 PSMD13 PSMD14 PSMD2 PSMD3 PSMD4 PSMD6 PSMD7 PSME4 PSPC1
PTCD1 PTCD3 PTGES2 PTK2B PTPN1 PTPN14 PTPN6 PTRH2 PUS1 PUSL1 PYCR2 QARS RAB10 RAB11A RAB11FIP5 RAB14 RAB1A RAB1B RAB21 RAB2A RAB2B RAB5C RAB5IF RAB6A RAB7A
RAC1 RAD23A RAF1 RANBP1 RANBP2 RANBP9 RARS1 RARS2 RBBP4 RBBP7 RBFA RCC1L RCN2 RDH13 RFC2 RFC3 RFC5 RFT1 RHBDD2 RHOC RNGTT RNH1 RNPEP RPL12 RPL13
RPL15 RPL17 RPL18 RPL19 RPL21 RPL22 RPL23 RPL23A RPL24 RPL26 RPL27 RPL29 RPL3 RPL31 RPL35 RPL36 RPL4 RPL5 RPL6 RPL7 RPL8 RPLP0 RPLP1 RPLP2 RPN1
RPN2 RPP30 RPS14 RPS27 RPS28 RPS3A RPS4X RPS6 RPS6KA1 RPS6KA2 RPS6KA3 RPS7 RPSA RPUSD3 RPUSD4 RRM1 RTN4 RUVBL1 RUVBL2 S100A10 S100A11 S100A2 SACK1G SACM1L SARS1
SARS2 SART3 SCAMP3 SCCPDH SCFD2 SCO2 SCYL1 SDF2L1 SDF4 SDHA SEC22B SEC23B SEC61A1 SEC61B SEC63 SEPTIN7 SERBP1 SERPINB8 SERPINH1 SF3A1 SF3B3 SFN SFXN1 SFXN3 SFXN4
SH3BP1 SHMT2 SHOC2 SIK3 SIRPA SKP1 SLC16A1 SLC1A5 SLC25A1 SLC25A10 SLC25A11 SLC25A13 SLC25A18 SLC25A19 SLC25A21 SLC25A22 SLC25A24 SLC25A3 SLC25A33 SLC25A4 SLC25A5 SLC25A6 SLC2A1 SLC37A4 SLC39A7
SLC3A2 SLC6A1 SLC7A5 SLIRP SLIT2 SMAD2 SMAD3 SMAD4 SMARCA5 SMARCB1 SMARCC1 SMC2 SMC3 SMC4 SMIM20 SMURF2 SNAP25 SNRNP200 SNRPF SNW1 SPTLC1 SPTLC2 SQOR SQSTM1 SRGAP2
SRPRA SRPRB SRSF2 SSBP1 SSR1 SSR3 SSR4 ST13 STAT1 STAT2 STAT3 STIP1 STOML2 STT3A STUB1 STX1A STX1B STXBP1 STXBP2 SUCLA2 SUCLG1 SUMO1 SUMO2 SUN2 SUPT5H
SUPV3L1 SURF1 SURF4 SV2A SYNCRIP SYNGR1 SYNJ2BP SYP SYT2 TACSTD2 TAGLN2 TARS1 TARS2 TCP1 TECR TEFM TFAM TFB1M TFRC THNSL1 THOC2 THY1 TIMM10 TIMM13 TIMM21
TIMM23 TIMM50 TIMM9 TIMMDC1 TM9SF2 TMED10 TMED2 TMEM109 TMEM177 TMEM205 TMEM223 TMEM33 TMEM70 TMLHE TMPO TMX1 TNPO1 TNPO2 TNPO3 TNS2 TOMM22 TOMM70 TOP1 TOP2A TP53
TPI1 TPM1 TPM3 TPM4 TPP1 TRAFD1 TRAP1 TRIM28 TRIP13 TRMT10C TRMT1L TRRAP TRUB2 TTC1 TTC27 TTC4 TUBA1A TUBA1B TUBA1C TUBA4A TUBAL3 TUBB TUBB1 TUBB2A TUBB2B
TUBB3 TUBB4A TUBB4B TUBB6 TUBB8 TUBG1 TUBGCP2 TUFM TWNK TXN TXNDC5 U2AF2 U2SURP UBA1 UBA7 UBC UBE2C UBE2S UBE3C UBR2 UFL1 UQCRC1 UQCRC2 UQCRFS1 UQCRH
USP15 USP7 VAMP3 VAPA VARS1 VARS2 VAT1 VAV2 VCP VDAC1 VDAC2 VDAC3 VIM VPS35 WASHC5 WDR45 WDR6 WDR77 WWP2 XPO1 XPO4 XPO5 XPO7 XPOT XRCC4
XRCC5 XRCC6 XRN1 YARS2 YBX1 YME1L1 YTHDF2 YWHAB YWHAE YWHAG YWHAQ YWHAZ YY1 ZFYVE9 ZMPSTE24 ZNF121 ZNF281 ZNG1F ZWILCH
